FOXP3 (forkhead box P3) (part 1 of 2)
Homo sapiens, TFLink, small- and large-scale evidence

Targets (6054):
AACS, AAGAB, AAK1, AAMDC, AAMP, AAR2, AARS1, AARSD1, AASDHPPT, ABCA1, ABCA12, ABCA6, ABCA9, ABCB10, ABCB9, ABCC1, ABCC3, ABCC4, ABCD2, ABCF1, ABCG1, ABHD10, ABHD13, ABHD17B, ABHD5,
ABI1, ABL2, ABLIM1, ABR, ABRACL, ABT1, ABTB2, ACAD11, ACAD8, ACADSB, ACBD4, ACBD6, ACER2, ACKR2, ACLY, ACMSD, ACO2, ACOT13, ACOT7, ACOXL, ACP2, ACSF3, ACSL1, ACSL3, ACSL5,
ACSM6, ACSS1, ACTA1, ACTA2, ACTBL2, ACTL6A, ACTMAP, ACTN1, ACTR3, ACTR6, ACTRT3, ACVR1, ACVR1B, ACVR1C, ACVR2A, ACVRL1, ACYP2, ADAM10, ADAM12, ADAM15, ADAM17, ADAM19, ADAM23, ADAM30, ADAM32,
ADAM9, ADAMTS4, ADAMTS6, ADAMTSL4, ADAP1, ADAP2, ADAR, ADARB1, ADARB2, ADAT1, ADAT2, ADCY3, ADCY7, ADD3, ADGB, ADGRA3, ADGRB3, ADGRE1, ADGRG1, ADGRG5, ADGRG6, ADGRL1, ADGRV1, ADH5, ADHFE1,
ADISSP, ADK, ADNP, ADO, ADORA2A, ADORA2B, ADORA3, ADPGK, ADPRH, ADPRM, ADRB1, ADRM1, ADSL, ADSS2, ADTRP, AEBP2, AEN, AFDN, AFF1, AFF3, AFG2A, AFTPH, AGA, AGAP1, AGAP3,
AGAP4, AGFG1, AGGF1, AGL, AGO1, AGO2, AGO3, AHCTF1, AHI1, AHNAK, AHR, AIDA, AIFM1, AIG1, AIM2, AJUBA, AK3, AK5, AK9, AKAP11, AKAP12, AKAP13, AKAP4, AKAP6, AKAP7,
AKAP8, AKAP8L, AKAP9, AKIRIN1, AKIRIN2, AKNA, AKR1A1, AKR1B1, AKR1C3, AKR1D1, AKT1S1, AKT3, ALAD, ALCAM, ALDH16A1, ALDH1L2, ALG10, ALG10B, ALG11, ALG14, ALG3, ALG5, ALKBH3, ALOX5AP, ALPK1,
AMBRA1, AMDHD1, AMER1, AMFR, AMIGO2, AMN1, AMPD3, AMZ2, ANAPC1, ANAPC10, ANAPC13, ANAPC16, ANAPC5, ANG, ANGEL1, ANGPTL4, ANGPTL6, ANK1, ANK3, ANKAR, ANKDD1B, ANKFN1, ANKH, ANKRD11, ANKRD12,
ANKRD13A, ANKRD13C, ANKRD13C-DT, ANKRD13D, ANKRD17, ANKRD22, ANKRD23, ANKRD24, ANKRD26, ANKRD28, ANKRD34A, ANKRD37, ANKRD39, ANKRD40, ANKRD44, ANKRD46, ANKRD55, ANKS1A, ANKS6, ANKZF1, ANO10, ANO2, ANO3, ANO4, ANO8,
ANP32A, ANP32E, ANTKMT, ANTXR2, ANXA1, ANXA11, ANXA2, ANXA2R, ANXA4, ANXA6, ANXA7, ANXA9, AOAH, AOPEP, AP1AR, AP1G1, AP1S2, AP2A1, AP3B1, AP3M2, AP3S1, AP3S2, AP4B1, AP4M1, AP5M1,
AP5S1, APAF1, APBB1IP, APBB2, APC, APEX1, API5, APOA1, APOBEC3H, APOBEC4, APOD, APOLD1, APOM, APP, APPL2, AQP10, AQP3, AQR, ARAP1, ARAP2, ARAP3, ARB2A, ARF6, ARFRP1, ARHGAP1,
ARHGAP10, ARHGAP11A, ARHGAP11B, ARHGAP12, ARHGAP15, ARHGAP18, ARHGAP21, ARHGAP25, ARHGAP26, ARHGAP27, ARHGAP30, ARHGAP35, ARHGAP4, ARHGAP42, ARHGAP45, ARHGAP5, ARHGAP9, ARHGDIB, ARHGEF1, ARHGEF12, ARHGEF17, ARHGEF19, ARHGEF26, ARHGEF3, ARHGEF35,
ARHGEF37, ARHGEF38, ARHGEF6, ARHGEF7, ARID1A, ARID1B, ARID2, ARID4A, ARID4B, ARID5A, ARID5B, ARIH1, ARK2C, ARK2N, ARL10, ARL13B, ARL14EP, ARL17A, ARL2, ARL4A, ARL4C, ARL5A, ARL5B, ARL6IP4, ARL6IP5,
ARL6IP6, ARL8B, ARMC1, ARMC2, ARMC7, ARMH1, ARMH4, ARNT, ARPC1B, ARPC2, ARPC5, ARPC5L, ARPP19, ARRB1, ARRB2, ARRDC2, ARRDC3, ARSA, ARSG, ARSJ, ARSK, ARV1, ASAH1, ASAP1, ASAP2,
ASAP3, ASB14, ASB2, ASB3, ASB4, ASCC1, ASF1A, ASF1B, ASH1L, ASNS, ASPH, ASPHD2, ASPM, ASPN, ASPRV1, ASPSCR1, ASTN1, ASXL1, ASXL2, ATAD2, ATAD2B, ATAD3A, ATAD5, ATAT1, ATE1,
ATF2, ATF3, ATF6, ATF6B, ATF7, ATF7IP, ATF7IP2, ATG10, ATG101, ATG12, ATG14, ATG16L1, ATG2A, ATG4B, ATG4C, ATG5, ATG9A, ATG9B, ATL1, ATL2, ATM, ATN1, ATOSA, ATP10A, ATP10B,
ATP11B, ATP13A3, ATP13A4, ATP1A1, ATP1B3, ATP2A2, ATP2B1, ATP2B4, ATP5F1B, ATP5IF1, ATP5MC3, ATP5MJ, ATP5PB, ATP5PF, ATP6V0A4, ATP6V0D1, ATP6V1B2, ATP6V1D, ATP6V1E2, ATP6V1G2, ATP6V1G3, ATP6V1H, ATP7B, ATP8A1, ATP8A2,
ATP8B2, ATP8B4, ATPAF1, ATR, ATRAID, ATRIP, ATXN1, ATXN1L, ATXN2, ATXN2L, ATXN7, ATXN7L1, ATXN7L3B, AUH, AUP1, AURKAIP1, AURKB, AUTS2, AVL9, AVPI1, AXIN2, AXL, AZI2, AZIN2, B2M,
B3GALNT1, B3GALNT2, B3GALT4, B3GAT3, B3GNT2, B3GNT5, B3GNT9, B4GALNT3, B4GALT1, B4GALT3, B4GALT4, B4GALT5, B4GALT7, BABAM2, BACE1, BACH1, BACH2, BAG2, BAG6, BAHCC1, BAK1, BANF1, BANK1, BARHL1, BARX2,
BATF3, BAZ1B, BAZ2A, BAZ2B, BBLN, BBS10, BBS4, BBS7, BBS9, BBX, BCAR3, BCAS2, BCAS3, BCAT1, BCDIN3D, BCKDHA, BCKDHB, BCL11B, BCL2, BCL2A1, BCL2L1, BCL2L11, BCL2L14, BCL2L15, BCL3,
BCL6, BCL7B, BCL9, BCL9L, BCORL1, BCR, BCS1L, BDH2, BDP1, BEND5, BFAR, BFSP1, BHLHE40, BICDL1, BICDL2, BICRAL, BID, BIN2, BIRC2, BIRC3, BIRC6, BIVM, BLM, BLOC1S4, BLOC1S6,
BLTP3B, BLZF1, BMAL2, BMF, BMI1, BMP10, BMPR1B, BMS1, BNC2, BNIP1, BNIP2, BNIP3L, BNIP5, BOD1, BOLA1, BOLA2, BORCS5, BORCS6, BORCS8, BPGM, BPIFC, BPNT1, BPTF, BRAF, BRCA1,
BRD10, BRD2, BRD4, BRD7, BRDT, BRF2, BRI3, BRIX1, BROX, BRPF3, BRWD1, BSCL2, BST1, BTBD1, BTBD19, BTBD8, BTBD9, BTD, BTF3L4, BTG1, BTG4, BTLA, BTN2A1, BTN2A2, BTN3A2,
BTN3A3, BTRC, BUB3, BUD13, BUD23, BZW2, C11orf21, C11orf24, C11orf68, C11orf98, C12orf42, C12orf76, C14orf93, C15orf40, C15orf61, C16orf46, C16orf54, C17orf100, C17orf67, C17orf75, C18orf21, C18orf32, C18orf63, C19orf12, C1GALT1C1,
C1GALT1C1L, C1orf116, C1orf162, C1orf174, C1orf198, C1orf210, C1orf74, C1QTNF6, C1QTNF7, C1QTNF9, C2, C20orf96, C21orf91, C22orf42, C2CD2, C2CD2L, C2CD3, C2CD5, C2orf42, C3AR1, C3orf18, C3orf38, C4BPA, C4BPB, C5orf15,
C5orf22, C5orf24, C5orf34, C6orf47, C6orf62, C6orf89, C7orf25, C8orf33, C8orf44, C9orf43, C9orf72, C9orf78, C9orf85, CA11, CA5B, CA6, CAAP1, CAB39, CAB39L, CABCOCO1, CABLES2, CACNA1C, CACNA1D, CACNA2D1, CACNB2,
CACNB4, CACUL1, CAD, CADM1, CADM2, CAGE1, CALCB, CALCOCO2, CALCRL, CALM1, CALM2, CALM3, CALML3, CAMK1D, CAMK2D, CAMK4, CAMKMT, CAMLG, CAMSAP2, CAND1, CAND2, CAP1, CAP2, CAPN12, CAPNS1,
CAPRIN1, CAPZA1, CAPZB, CARD19, CARD8, CARF, CARMIL1, CARNMT1, CARS1, CASK, CASKIN2, CASP10, CASP2, CASP3, CASP4, CASP8, CASP9, CAST, CASTOR1, CATSPERD, CATSPERE, CBFB, CBL, CBLB, CBLL1,
CBLN3, CBR1, CBR4, CBX2, CBX3, CBX8, CC2D2B, CCAR1, CCAR2, CCDC102B, CCDC117, CCDC121, CCDC125, CCDC138, CCDC14, CCDC141, CCDC146, CCDC148, CCDC15, CCDC158, CCDC167, CCDC170, CCDC171, CCDC18, CCDC191,
CCDC28A, CCDC28A-AS1, CCDC3, CCDC38, CCDC50, CCDC57, CCDC59, CCDC6, CCDC66, CCDC7, CCDC77, CCDC82, CCDC83, CCDC85C, CCDC88A, CCDC88C, CCDC9, CCDC90B, CCDC91, CCDC97, CCL1, CCL13, CCL18, CCL27, CCL28,
CCL3, CCL3L1, CCL4, CCM2, CCN4, CCN6, CCNA2, CCNB3, CCNC, CCND2, CCND3, CCNDBP1, CCNG2, CCNH, CCNI, CCNJ, CCNK, CCNL1, CCNL2, CCNT1, CCNT2, CCNY, CCP110, CCPG1, CCR1,
CCR10, CCR2, CCR3, CCR4, CCR5, CCR6, CCR7, CCR8, CCR9, CCRL2, CCSAP, CCSER1, CCSER2, CCT3, CCT6B, CCT7, CD101, CD109, CD163L1, CD164, CD180, CD2, CD200R1, CD226, CD247,
CD27, CD274, CD28, CD2AP, CD300A, CD320, CD38, CD3E, CD40LG, CD44, CD47, CD48, CD5, CD53, CD55, CD58, CD59, CD6, CD63, CD69, CD72, CD80, CD84, CD86, CD8A,
CD96, CDC123, CDC14A, CDC14B, CDC16, CDC20B, CDC25B, CDC25C, CDC27, CDC37L1, CDC40, CDC42, CDC42EP3, CDC42SE1, CDC42SE2, CDC45, CDC50A, CDC6, CDC7, CDC73, CDCA2, CDCA7, CDCA7L, CDCP1, CDH1,
CDH12, CDH13, CDH2, CDH4, CDHR1, CDHR3, CDIPT, CDK1, CDK11B, CDK13, CDK17, CDK19, CDK5R1, CDK5RAP1, CDK5RAP2, CDK6, CDKAL1, CDKL1, CDKL2, CDKL3, CDKL4, CDKN1A, CDKN1B, CDKN2AIP, CDKN2B,
CDKN2D, CDKN3, CDNF, CDO1, CDR2, CDV3, CDYL2, CEACAM21, CELA1, CELA2A, CELF2, CEMIP2, CENATAC, CENPC, CENPE, CENPF, CENPK, CENPM, CENPN, CENPP, CENPU, CEP120, CEP128, CEP135, CEP164,
CEP170, CEP192, CEP43, CEP44, CEP63, CEP68, CEP76, CEP78, CEP83, CEP85, CEP85L, CEP95, CERS5, CERS6, CERT1, CES3, CES4A, CETP, CFAP119, CFAP161, CFAP20, CFAP298, CFAP298-TCP10L, CFAP299, CFAP36,
CFAP43, CFAP44, CFAP45, CFAP52, CFAP54, CFAP58, CFAP69, CFAP77, CFAP95, CFAP97, CFDP1, CFH, CFL1, CFLAR, CGGBP1, CHAC2, CHCHD1, CHCHD2, CHCHD3, CHCHD5, CHD1, CHD1L, CHD2, CHD7, CHD9,
CHI3L2, CHIC2, CHIT1, CHLSN, CHMP1B, CHMP7, CHN2, CHORDC1, CHP1, CHRM3, CHRNA4, CHRNA6, CHRNB3, CHST11, CHST2, CHSY1, CHURC1, CIB2, CIITA, CILK1, CILP, CIP2A, CIPC, CIRBP, CIRSR,
CISH, CITED2, CITED4, CKAP2L, CKAP5, CLASP1, CLCA2, CLCC1, CLCN1, CLCN3, CLDN16, CLDND1, CLEC16A, CLEC18A, CLEC18B, CLEC18C, CLEC1A, CLEC2A, CLEC2B, CLEC2D, CLEC4A, CLEC6A, CLEC9A, CLECL1, CLIC5,
CLINT1, CLIP4, CLK1, CLK3, CLK4, CLLU1-AS1, CLMP, CLN5, CLN8, CLNS1A, CLOCK, CLPB, CLPP, CLPX, CLTA, CLTC, CLUH, CLYBL, CMC1, CMC2, CMSS1, CMTM3, CMTM6, CMTR2, CNBD2,
CNBP, CNEP1R1, CNIH1, CNIH4, CNKSR3, CNNM3, CNOT11, CNOT12, CNOT6, CNOT6L, CNOT8, CNPPD1, CNPY4, CNR1, CNST, CNTN4, CNTNAP1, CNTNAP3, CNTNAP3B, CNTRL, COA1, COA4, COA5, COA6, COG2,
COG4, COG8, COIL, COL11A2, COL12A1, COL15A1, COL19A1, COL20A1, COL24A1, COL25A1, COL4A2, COL9A2, COLGALT1, COLGALT2, COLQ, COMMD1, COMMD10, COMMD2, COMMD3, COMMD5, COMMD6, COMMD7, COMMD8, COP1, COPB1,
COPS2, COPS3, COPS4, COPS5, COPS7A, COPS7B, COPS8, COPZ2, COQ3, COQ4, COQ8A, CORO1A, CORO1C, CORO2A, CORO7, COTL1, COX10, COX14, COX16, COX18, COX19, COX6C, COX7A2, COX8C, CPA6,
CPB2, CPE, CPEB1, CPEB2, CPEB3, CPEB4, CPED1, CPLANE1, CPLANE2, CPNE1, CPNE8, CPOX, CPPED1, CPQ, CPS1, CPSF1, CPSF3, CPSF4, CPSF6, CPVL, CPXM2, CRADD, CRAMP1, CRB1, CRB2,
CRBN, CREB1, CREB3, CREB3L2, CREB5, CREBBP, CREBL2, CREBRF, CREG1, CREM, CRKL, CRLF3, CRLS1, CROCC, CRTAM, CRTC2, CRTC3, CRYBG1, CRYBG2, CRYBG3, CRYL1, CRYZ, CSAD, CSDE1, CSF2RB,
CSGALNACT1, CSGALNACT2, CSKMT, CSMD3, CSNK1A1, CSNK1E, CSNK1G2, CSNK2B, CSPP1, CSTF2T, CSTL1, CSTPP1, CTAGE9, CTC1, CTCF, CTDP1, CTDSP1, CTDSP2, CTDSPL2, CTH, CTIF, CTLA4, CTNNA3, CTNNB1, CTNNBIP1,
CTNNBL1, CTNND1, CTPS2, CTR9, CTSC, CTSH, CTSL, CTTNBP2, CTU1, CUBN, CUEDC2, CUL2, CUL3, CUL4A, CUL7, CUTA, CUX2, CWC15, CWC27, CWF19L1, CXCL13, CXCL5, CXCL8, CXCR4, CXXC5,
CYB5B, CYB5D2, CYB5R1, CYBA, CYFIP2, CYGB, CYLD, CYP19A1, CYP1A1, CYP1B1, CYP20A1, CYP2R1, CYP4V2, CYP51A1, CYP7B1, CYREN, CYRIB, CYS1, CYSLTR1, CYSLTR2, CYSTM1, CYTH1, CYTH2, CYTH3, CYTH4,
CYTIP, DAAM1, DAB1, DAD1, DAG1, DAPK1, DAPK2, DAPK3, DAPP1, DARS1, DAZAP2, DBF4, DBP, DCAF11, DCAF12, DCAF13, DCAF17, DCAF4, DCAF5, DCAF6, DCAF7, DCAF8, DCBLD1, DCBLD2, DCK,
DCLK3, DCLRE1A, DCLRE1B, DCN, DCP1A, DCP1B, DCP2, DCPH1, DCST1, DCTN5, DCTN6, DCUN1D1, DCUN1D3, DDA1, DDB2, DDHD2, DDI2, DDIAS, DDIT4, DDO, DDOST, DDX1, DDX17, DDX18, DDX19A,
DDX19B, DDX23, DDX31, DDX39B, DDX3X, DDX4, DDX47, DDX5, DDX51, DDX52, DDX55, DDX59, DDX6, DDX60L, DECR1, DEF6, DEF8, DEGS1, DEK, DENND10, DENND1A, DENND1B, DENND2C, DENND2D, DENND4A,
DENND5A, DENND5B, DENND6A, DEPDC1B, DEPDC4, DEPDC7, DERA, DERL1, DET1, DEXI, DGCR8, DGKA, DGKB, DGKD, DGKE, DGKH, DGLUCY, DHFR2, DHPS, DHRS13, DHRS3, DHRS7, DHRS7B, DHRS9, DHTKD1,
DHX15, DHX16, DHX29, DHX33, DHX40, DHX8, DIAPH1, DIAPH2, DIAPH3, DICER1, DIDO1, DIO1, DIP2B, DIPK1A, DIS3, DIS3L2, DISC1, DIXDC1, DKK2, DLEC1, DLEU7, DLG2, DLX1, DLX2, DMAC2L,
DMAP1, DMD, DMGDH, DMRTA2, DMXL1, DNAAF10, DNAAF19, DNAAF9, DNAH14, DNAH2, DNAH7, DNAH8, DNAI4, DNAJA2, DNAJA3, DNAJB1, DNAJB12, DNAJB14, DNAJB2, DNAJB4, DNAJB6, DNAJB9, DNAJC1, DNAJC10, DNAJC11,
DNAJC12, DNAJC13, DNAJC16, DNAJC18, DNAJC2, DNAJC24, DNAJC25, DNAJC25-GNG10, DNAJC3, DNAJC30, DNAJC6, DNAJC8, DNAL1, DNM2, DNM3, DNMT1, DNMT3B, DOCK1, DOCK10, DOCK11, DOCK7, DOCK8, DOCK8-AS1, DOCK9, DOK2,
DOK5, DOP1B, DORIP1, DPAGT1, DPEP2, DPF3, DPH1, DPH5, DPH7, DPM1, DPM3, DPP10, DPP3, DPP4, DPP6, DPP9, DPY19L1, DPY19L2, DPY19L3, DPY19L4, DPYD, DPYSL2, DR1, DRAP1, DRC8,
DRC9, DRG2, DROSHA, DSE, DST, DSTN, DSTYK, DTHD1, DTNA, DTNB, DTNBP1, DTWD1, DUS1L, DUS2, DUSP10, DUSP11, DUSP16, DUSP2, DUSP22, DUSP23, DUSP4, DUSP5, DUSP6, DUT, DYM,
DYNC1I2, DYNC1LI1, DYNLT1, DYNLT2, DYNLT2B, DYNLT4, DYNLT5, DYRK1A, DYRK2, DYTN, DZIP3, E2F2, EAF2, EAPP, EBF1, EBF2, EBI3, ECE1, ECE2, ECHDC3, ECRG4, ECSCR, ECT2, EDAR, EDC4,
EDDM3B, EDEM1, EDEM3, EDNRB, EEA1, EED, EEF1A1, EEF1AKMT2, EEF1AKMT4, EEF1AKMT4-ECE2, EEF1B2, EEF2, EEFSEC, EEIG2, EEPD1, EFCAB11, EFCAB12, EFCAB5, EFCAB7, EFEMP2, EFHB, EFNA3, EFNA4, EFNA5, EFNB2,
EFNB3, EFTUD2, EGLN1, EGLN2, EGR2, EHD4, EHMT2, EI24, EIF1AD, EIF1AX, EIF1AY, EIF1B, EIF2A, EIF2AK1, EIF2AK3, EIF2B2, EIF2B3, EIF2D, EIF2S1, EIF2S3, EIF3A, EIF3F, EIF3G, EIF3J, EIF3M,
EIF4A1, EIF4A2, EIF4E, EIF4E2, EIF4E3, EIF4G2, EIF4G3, EIF5A, EIF5B, EIF6, ELAC1, ELAC2, ELAPOR2, ELF1, ELF2, ELK3, ELK4, ELL2, ELMO1, ELMO2, ELOC, ELOVL5, ELOVL6, ELP2, ELP3,
ELP4, EMB, EMC9, EME1, EME2, EMG1, EMID1, EML2, EML3, EML4, EMP3, EMSY, ENC1, ENDOD1, ENDOG, ENDOU, ENDOV, ENO1, ENO2, ENO3, ENPEP, ENPP1, ENPP2, ENPP3, ENPP5,
ENPP6, ENSA, ENTHD1, ENTPD1, ENTPD4, EOLA2, EP300, EPB41, EPB41L4A, EPB41L5, EPC1, EPC2, EPG5, EPHA3, EPHA4, EPHX4, EPM2AIP1, EPN1, EPN2, EPRS1, EPS15L1, EPSTI1, ERAP1, ERAP2, ERBB2,
ERBB3, ERBIN, ERC1, ERCC1, ERCC5, ERCC6L2, ERF, ERG, ERGIC2, ERI1, ERI2, ERICH1, ERICH3, ERICH6, ERLEC1, ERLIN1, ERMARD, ERMN, ERMP1, ERN1, ERP27, ERP29, ERP44, ESF1, ESPN,
ESR1, ESX1, ESYT1, ESYT2, ETAA1, ETFA, ETFBKMT, ETNK1, ETS1, ETS2, ETV3, ETV5, ETV6, ETV7, EVA1A, EVA1B, EVI2A, EVI2B, EVI5, EVL, EVPLL, EWSR1, EXD3, EXOC2, EXOC3L1,
EXOC4, EXOC5, EXOC6, EXOSC2, EXOSC3, EXOSC5, EXOSC6, EXOSC9, EXPH5, EXT1, EXT2, EXTL2, EXTL3, EYA2, EYA4, EYS, EZH2, EZR, F2R, F5, F8, FAAP20, FAF1, FAM107B, FAM110C,
FAM111A, FAM111B, FAM114A1, FAM114A2, FAM117A, FAM117B, FAM120A, FAM120AOS, FAM120B, FAM124B, FAM133B, FAM13A, FAM161A, FAM162A, FAM171A1, FAM171B, FAM174B, FAM178B, FAM184A, FAM187A, FAM187B, FAM193A, FAM20B, FAM216A, FAM221B,
FAM227B, FAM228B, FAM234A, FAM241A, FAM43A, FAM53B, FAM53C, FAM78A, FAM8A1, FAM91A1, FAM9B, FAM9C, FANCG, FANCL, FANCM, FANK1, FAR1, FARS2, FARSB, FAS, FASLG, FASTKD3, FASTKD4, FASTKD5, FAXDC2,
FBLN5, FBLN7, FBXL14, FBXL17, FBXL18, FBXL20, FBXL4, FBXL8, FBXO11, FBXO15, FBXO22, FBXO24, FBXO3, FBXO30, FBXO31, FBXO32, FBXO34, FBXO36, FBXO38, FBXO4, FBXO45, FBXO6, FBXO7, FBXO8, FBXW10B,
FBXW11, FBXW2, FBXW7, FBXW8, FBXW9, FCGR1A, FCGR2A, FCGR2C, FCGR3A, FCGR3B, FCHO2, FCHSD2, FCMR, FCRL3, FDX1, FEM1A, FERMT3, FERRY3, FGD2, FGD3, FGD4, FGF7, FGF9, FGFBP2, FGFR1,
FGFR1OP2, FGGY, FH, FHAD1, FHIP2A, FHIT, FICD, FIG4, FILIP1L, FIP1L1, FIRRM, FITM1, FIZ1, FKBP10, FKBP14, FKBP15, FKBP1A, FKBP3, FKBP5, FKBP6, FKBP7, FKBPL, FLCN, FLI1, FLII,
FLNB, FLOT1, FLT1, FLT4, FLYWCH2, FMC1, FMR1, FNBP1, FNDC1, FNDC3A, FNDC3B, FNIP1, FNIP2, FNTA, FNTB, FOCAD, FOSB, FOSL1, FOSL2, FOXA2, FOXB1, FOXJ2, FOXJ3, FOXK2, FOXN2,
FOXN3, FOXO1, FOXO3, FOXP1, FOXP3, FOXP4, FOXR1, FOXRED1, FPGT, FRA10AC1, FRAT1, FRAT2, FREM2, FRG1, FRMD4A, FRMD4B, FRMD5, FRMD6, FRMD8, FRRS1, FRS2, FRYL, FSAF1, FSD2, FSIP1,
FST, FTO, FTSJ1, FUBP1, FUCA1, FUNDC2, FURIN, FUT8, FUZ, FXYD4, FYB1, FYCO1, FYN, FZD6, G0S2, G3BP1, G3BP2, GAB1, GAB2, GABARAP, GABPA, GABPB1, GABRA4, GABRR2, GABRR3,
GAD1, GADD45A, GADD45B, GALC, GALE, GALK1, GALK2, GALM, GALNT1, GALNT11, GALNT13, GALNT2, GALNT3, GALNT4, GALNT5, GALNT7, GALNTL6, GAN, GAR1, GARIN3, GARIN4, GARRE1, GARS1, GART, GAS1,
GAS2, GAS7, GASK1A, GATA3, GATAD2A, GBA1, GBF1, GBP2, GBP3, GBP4, GBP5, GBP7, GCC2, GCFC2, GCH1, GCLC, GCLM, GCNT1, GCNT2, GDE1, GDF9, GDPD4, GDPD5, GEMIN7, GEMIN8,
GEN1, GET4, GFER, GFI1, GFI1B, GFM1, GFM2, GFOD1, GGA2, GGACT, GGH, GGPS1, GGT6, GHITM, GHR, GID8, GIGYF2, GIMAP1, GIMAP1-GIMAP5, GIMAP2, GIMAP5, GIMAP6, GIMAP7, GIMAP8, GIN1,
GINM1, GINS1, GINS4, GIPC2, GIT2, GJA3, GJA8, GK, GLB1, GLB1L3, GLCCI1, GLG1, GLI1, GLIPR1, GLMN, GLMP, GLO1, GLRA3, GLRX, GLRX3, GLRX5, GLS, GLUD1, GLUL, GLYCTK,
GMCL1, GMDS, GMFB, GMFG, GNA13, GNAI2, GNAO1, GNAQ, GNAS, GNB2, GNB4, GNE, GNG12, GNG2, GNG3, GNG4, GNL1, GNLY, GNPAT, GNPDA2, GOLGA1, GOLGA5, GOLGA6L10, GOLGA6L4, GOLGA6L9,
GOLGA7, GOLGA8A, GOLGA8B, GOLGA8H, GOLGA8N, GOLGB1, GOLIM4, GOLM2, GOLPH3L, GON7, GOPC, GORASP1, GORASP2, GPA33, GPALPP1, GPAM, GPANK1, GPATCH2, GPATCH8, GPBP1, GPBP1L1, GPC3, GPC6, GPCPD1, GPD2,
GPHA2, GPHN, GPHRA, GPHRB, GPN1, GPN3, GPR107, GPR137, GPR146, GPR15, GPR150, GPR155, GPR160, GPR171, GPR174, GPR18, GPR183, GPR19, GPR31, GPR37, GPR55, GPR65, GPR68, GPR87, GPR88,
GPRC5C, GPRIN3, GPS2, GPSM3, GPX1, GPX2, GPX6, GRAMD1C, GRAMD2A, GRAMD2B, GRAMD4, GRAP2, GRB2, GREB1L, GREM2, GRID1, GRID2, GRIFIN, GRIK2, GRK2, GRK3, GRK4, GRK5, GRK6, GRM1,
GRM7, GRPEL2, GRSF1, GSK3B, GSN, GSPT1, GSR, GSTA4, GSTCD, GSTK1, GSTO1, GSTZ1, GTF2A1, GTF2A1L, GTF2B, GTF2F2, GTF2H2C, GTF2H4, GTF2H5, GTF3A, GTF3C3, GTF3C4, GTF3C6, GTPBP1, GTPBP2,
GTPBP3, GTPBP4, GTPBP8, GTSE1, GUCD1, GUCY2C, GUSB, GVQW3, GYPC, GYS1, GYS2, GZMA, GZMK, H1-1, H1-10, H1-2, H1-3, H1-4, H1-5, H1-6, H2AC11, H2AC12, H2AC14, H2AC18, H2AC20,
H2AC21, H2AC25, H2AC4, H2AC6, H2AC7, H2AX, H2AZ2, H2BC11, H2BC12, H2BC13, H2BC14, H2BC15, H2BC17, H2BC21, H2BC26, H2BC3, H2BC4, H2BC5, H2BC9, H3-3A, H3C1, H3C15, H4C1, H4C7, HACD3,
HACD4, HACE1, HACL1, HADH, HADHB, HAPSTR1, HARBI1, HARS1, HARS2, HASPIN, HAT1, HAUS3, HAUS4, HAVCR1, HBEGF, HBP1, HBS1L, HCAR1, HCAR3, HCFC1, HCLS1, HDAC1, HDAC3, HDAC4, HDAC5,
HDAC7, HDAC8, HDAC9, HDDC3, HDGF, HDGFL3, HDIP1, HDLBP, HEATR1, HEATR5A, HEATR6, HEBP2, HECA, HECTD1, HECTD3, HECW1, HECW2, HEG1, HELB, HELQ, HELZ, HEMK1, HEPACAM, HERC2, HERC3,
HERC5, HERPUD1, HERPUD2, HES1, HEXB, HEXIM1, HEXIM2, HEY1, HEY2, HFE, HGSNAT, HHIP, HHLA2, HIBADH, HIBCH, HIF1A, HIF1AN, HIGD1A, HIKESHI, HINFP, HINT1, HIP1R, HIPK1, HIPK2, HIRA,
HIRIP3, HIVEP1, HIVEP2, HIVEP3, HJV, HK1, HKDC1, HLA-DQB1, HLA-E, HLF, HMBS, HMCES, HMCN1, HMGA1, HMGB1, HMGB2, HMGN4, HMHB1, HMMR, HMOX2, HMSD, HMX2, HMX3, HNRNPA2B1, HNRNPA3,
HNRNPC, HNRNPD, HNRNPF, HNRNPH3, HNRNPK, HNRNPL, HNRNPLL, HNRNPR, HNRNPUL1, HNRNPUL2, HOATZ, HOMER1, HOOK2, HORMAD1, HORMAD2, HPCAL1, HPF1, HPGD, HPGDS, HPS3, HPS4, HPSE2, HRCT1, HRH2, HS3ST3A1,
HS3ST3B1, HS6ST3, HSD11B1, HSD17B10, HSF4, HSP90AA1, HSP90AB1, HSP90B1, HSPA1A, HSPA1B, HSPA1L, HSPA6, HSPA8, HSPBAP1, HSPD1, HSPE1, HSPE1-MOB4, HTATSF1, HTD2, HTR2B, HTRA2, HTRA4, HTT, HUS1, HYAL3,
HYCC1, HYCC2, IARS2, IBA57, IBTK, ICA1, ICAM2, ICE1, ICE2, ICOS, ID2, ID3, IDE, IDH1, IDH3B, IDI1, IDI2, IDS, IER2, IER3, IER5, IFI16, IFIH1, IFIT2, IFITM1,
IFITM2, IFITM3, IFITM5, IFNAR2, IFNG, IFNGR2, IFNLR1, IFRD2, IFT140, IFT20, IFT27, IFT38, IFT46, IFT56, IFT57, IFT74, IFT80, IGF1, IGF1R, IGF2BP3, IGF2R, IGFLR1, IGHMBP2, IGHV1-58, IGSF3,
IGSF6, IKBIP, IKBKE, IKZF1, IKZF2, IKZF3, IKZF4, IKZF5, IL10, IL10RA, IL10RB, IL12B, IL12RB2, IL15, IL16, IL17RA, IL18R1, IL18RAP, IL19, IL1B, IL1RAP, IL2, IL23A, IL23R, IL24,
IL26, IL2RA, IL2RB, IL31RA, IL32, IL33R, IL36R, IL4, IL4I1, IL4R, IL5, IL6ST, IL7R, ILF2, ILK, ILRUN, IMMP2L, IMP3, IMPACT, IMPDH1, ING1, ING3, ING4, INO80C, INO80D,
INO80E, INPP4B, INPP5A, INPP5B, INPP5D, INPP5F, INPP5K, INSIG1, INSR, INTS1, INTS10, INTS12, INTS13, INTS14, INTS15, INTS4, INTS5, INTU, INVS, IPCEF1, IPMK, IPO4, IPO7, IPPK, IQCB1,
IQCH, IQCK, IQGAP1, IQGAP2, IQGAP3, IQUB, IRAG2, IRAK2, IRAK3, IRF1, IRF2, IRF2BP2, IRF2BPL, IRF4, IRF6, IRF8, IRS1, IRS2, IRX5, ISCA1, ISCU, ISG20, ISG20L2, ISM1, IST1,
ISY1, ITGA2, ITGA3, ITGA4, ITGA5, ITGA6, ITGAE, ITGAL, ITGAV, ITGAX, ITGB1BP1, ITGB2, ITGB3BP, ITGB7, ITK, ITM2A, ITM2B, ITPKB, ITPR1, ITPR2, ITPRIP, IVNS1ABP, JADE1, JADE2, JAK1,
JAK2, JAKMIP1, JAML, JARID2, JAZF1, JDP2, JMJD1C, JMJD4, JMJD6, JMY, JRK, JSRP1, JUNB, JUND, KALRN, KANK3, KANSL1, KANSL3, KARS1, KAT2B, KAT6A, KAT6B, KAT7, KATNB1, KBTBD2,
KBTBD3, KBTBD4, KBTBD8, KCNA2, KCNA3, KCNAB1, KCNAB2, KCNIP2, KCNIP4, KCNK1, KCNK7, KCNMA1, KCNMB2, KCNN4, KCNQ5, KCNS1, KCNU1, KCTD16, KCTD5, KCTD9, KDELR3, KDM1A, KDM1B, KDM2A, KDM3A,
KDM3B, KDM4C, KDM4D, KDM5A, KDM5B, KDM5C, KDM6B, KDM7A, KDM8, KDSR, KHNYN, KIAA0040, KIAA0232, KIAA0319L, KIAA0408, KIAA0586, KIAA0825, KIAA1191, KIAA1217, KIAA1549, KIAA1586, KIAA2013, KIF11, KIF13B, KIF14,
KIF16B, KIF17, KIF22, KIF27, KIF2A, KIF2C, KIF3A, KIF3B, KIFAP3, KIFC1, KIZ, KLC2, KLC4, KLF12, KLF13, KLF3, KLF6, KLF7, KLF9, KLHDC2, KLHDC9, KLHL11, KLHL17, KLHL2, KLHL20,
KLHL24, KLHL25, KLHL27, KLHL28, KLHL29, KLHL31, KLHL32, KLHL42, KLHL5, KLHL6, KLK2, KLLN, KLRB1, KLRD1, KLRF2, KLRG1, KMO, KMT2A, KMT2B, KMT2C, KMT5B, KNSTRN, KPNA4, KPNB1, KRABD2,
KRAS, KRCC1, KRR1, KRT10, KRT10-AS1, KRT25, KRT27, KRT28, KRTAP10-10, KRTAP10-11, KRTAP10-9, KRTAP12-2, KRTAP12-3, KRTAP12-4, KSR1, KYAT1, L2HGDH, L3MBTL3, LACTB, LAIR1, LAIR2, LAMA2, LAMA3, LAMP1, LAMTOR5,
LANCL1, LANCL2, LAPTM4A, LAPTM4B, LARP1, LARP7, LARS1, LARS2, LAS1L, LATS1, LAX1, LAYN, LBH, LBHD1, LBR, LCMT1, LCOR, LCP1, LCP2, LDAH, LDB2, LDHB, LDLR, LDLRAD4, LDLRAP1,
LEF1, LEFTY1, LEMD2, LEMD3, LENG1, LEO1, LEPROTL1, LETM1, LETM2, LFNG, LGALS1, LGALS3, LGMN, LHCGR, LHFPL1, LHFPL2, LHX8, LHX9, LIAT1, LIG4, LIMA1, LIMD1, LIMD2, LIMS1, LIN54,
LINC02694, LINC03043, LINS1, LIPA, LIPC, LIPM, LIPT1, LIPT2, LITAF, LLGL1, LMAN2, LMAN2L, LMBR1, LMBRD1, LMBRD2, LMCD1, LMNA, LMNB1, LMO2, LMO4, LMO7, LMOD3, LNPEP, LNX1, LONP1,
LPAR3, LPAR5, LPAR6, LPCAT4, LPGAT1, LPIN1, LPIN2, LPP, LPXN, LRATD2, LRBA, LRCH1, LRIG1, LRIT1, LRIT2, LRP1, LRP10, LRP11, LRP2, LRP2BP, LRP3, LRP4, LRP5, LRP6, LRPPRC,
LRRC1, LRRC14, LRRC2, LRRC23, LRRC28, LRRC37A, LRRC37A2, LRRC37A3, LRRC37B, LRRC39, LRRC46, LRRC47, LRRC58, LRRC63, LRRC7, LRRC8A, LRRC8B, LRRC8C, LRRC8D, LRRFIP1, LRRFIP2, LRRIQ3, LRRK1, LRRN3, LRRN4CL,
LRSAM1, LSAMP, LSG1, LSM14A, LSM14B, LSM2, LSM4, LSM5, LSM8, LSP1, LSR, LST1, LTA, LTA4H, LTAP1, LTB, LTBP1, LTBP3, LTBP4, LTN1, LTV1, LUC7L, LUC7L2, LUC7L3, LUZP1,
LUZP2, LXN, LY6G5B, LY6G5C, LY9, LY96, LYPD5, LYPD6B, LYPLA1, LYPLA2, LYRM4, LYRM7, LYSET, LYSMD1, LYSMD2, LYST, LYZ, LZIC, LZTFL1, LZTS2, M6PR, MACC1, MACF1, MACIR, MACROD2,
MAD1L1, MAD2L1BP, MADCAM1, MAEA, MAF, MAF1, MAFK, MAGOH, MAGOHB, MAIP1, MAJIN, MAK, MAK16, MAL, MALRD1, MALT1, MAML1, MAML2, MAML3, MAN1C1, MAN2A2, MAN2B1, MAN2C1, MANBAL, MANEA,
MAP1LC3B, MAP1LC3B2, MAP2, MAP2K1, MAP2K2, MAP2K5, MAP2K6, MAP3K1, MAP3K11, MAP3K12, MAP3K13, MAP3K14, MAP3K20, MAP3K5, MAP3K6, MAP3K7, MAP3K8, MAP3K9, MAP4K2, MAP4K3, MAP4K4, MAP4K5, MAP7, MAPK1, MAPK13,
MAPK14, MAPK1IP1L, MAPK8, MAPK8IP2, MAPKAPK3, MAPKBP1, MAPRE2, MARCHF5, MARCHF6, MARCHF8, MARCKS, MARCKSL1, MARCOL, MARF1, MARK2, MARK4, MARS1, MASP2, MAST2, MAST4, MASTL, MAT2B, MATCAP1, MATCAP2, MATR3,
MAX, MAZ, MB21D2, MBD2, MBD5, MBLAC1, MBLAC2, MBNL1, MBNL2, MBNL3, MBOAT1, MBP, MBTPS1, MBTPS2, MCC, MCCC2, MCCD1, MCF2L2, MCFD2, MCL1, MCM3, MCM3AP, MCM4, MCM5, MCM7,
MCMBP, MCOLN1, MCOLN2, MCTP1, MCTP2, MCUB, MDC1, MDFIC, MDGA1, MDH1, MDH1B, MDM2, MDM4, MDN1, MDP1, MDS2, ME2, ME3, MED10, MED11, MED12L, MED13, MED13L, MED14, MED15,
MED20, MED23, MED25, MED31, MED7, MEF2A, MEF2B, MEF2C, MEF2D, MEGF11, MEGF6, MEGF9, MELK, MEMO1, MEOX1, MESD, METAP1, METAP1D, METTL14, METTL15, METTL16, METTL18, METTL21A, METTL23, METTL24,
METTL25, METTL25B, METTL2B, METTL3, METTL5, METTL8, METTL9, MEX3C, MFAP3, MFAP5, MFGE8, MFHAS1, MFN1, MFNG, MFSD1, MFSD11, MFSD12, MFSD6, MFSD8, MGAT1, MGAT2, MGAT4A, MGAT4B, MGAT5, MGME1,
MGRN1, MGST2, MGST3, MIA2, MIA3, MICAL1, MICAL2, MICAL3, MICOS10, MICU2, MID1IP1, MIDEAS, MIEF2, MIER1, MIF4GD, MINDY1, MINDY3, MINK1, MIOS, MIPEP, MIS18A, MIS18BP1, MITF, MIX23, MKI67,
MKKS, MKLN1, MKNK1, MKRN1, MKRN2, MLEC, MLH1, MLIP, MLKL, MLLT10, MLLT3, MMACHC, MMADHC, MMD, MMGT1, MMP20, MMP25, MMRN1, MNAT1, MND1, MNDA, MNT, MNX1, MOB1A, MOB1B,
MOB3A, MOB4, MOCS3, MOGAT1, MON1B, MORC3, MORF4L1, MORN1, MOSMO, MOSPD1, MOXD1, MPHOSPH9, MPLKIP, MPND, MPPE1, MPRIP, MPZL2, MPZL3, MR1, MREG, MRFAP1, MRFAP1L1, MRPL1, MRPL10, MRPL11
